Organism: Homo sapiens
Source: DSigDB
Evidence: kinase inhibitor profiling, Roche panel

Targets (1):
- CDC7 (cell division cycle 7): Ki 0.398107 nM

Compound: Kinome_1247
